adenylyltransferase activity
Canis lupus familiaris, Gene Ontology annotations

Catalysis of the transfer of an adenylyl group to an acceptor.

Identifier: GO:0070566
Parent terms: is a nucleotidyltransferase activity
Child terms with annotated genes: nicotinamide-nucleotide adenylyltransferase activity (3); 2'-5'-oligoadenylate synthetase activity (5); ATP:ADP adenylyltransferase activity (1); FMN adenylyltransferase activity (1); nicotinate-nucleotide adenylyltransferase activity (3); pantetheine-phosphate adenylyltransferase activity (1); sulfate adenylyltransferase activity (2); adenylylsulfate-ammonia adenylyltransferase activity (1); molybdopterin adenylyltransferase activity (1); molybdopterin-synthase adenylyltransferase activity (1); AMPylase activity (1); poly(A) RNA polymerase activity (12)
Aspect: molecular function
Evidence codes: IEA electronic annotation

Genes annotated directly (3):
- TENT4A (terminal nucleotidyltransferase 4A): enables, IEA
- MOCS3 (molybdenum cofactor synthesis 3): enables, IEA
- TENT4B (terminal nucleotidyltransferase 4B): enables, IEA

Further genes annotated to more specific terms (26):
PAPOLB, TENT5B, FHIT, FICD, PAPOLA, TENT5A, NMNAT1, LOC477518, KARS1, TUT1, TENT2, PAPSS1, PAPSS2, LOC102153214, GPHN, OAS3, FLAD1, PAPOLG, NMNAT2, OAS2, MTPAP, OAS1, NMNAT3, TENT5D, TENT5C,
COASY
